# voltage-gated sodium channel activity involved in bundle of His cell action potential

Organism: Mus musculus
Source: Gene Ontology annotations
Aspect: molecular function
Evidence codes: IEA electronic annotation; ISO sequence orthology

Enables the transmembrane transfer of a sodium ion by a voltage-gated channel through the plasma membrane of a bundle of His cardiac muscle cell contributing to the depolarization phase of an action potential. A voltage-gated channel is a channel whose open state is dependent on the voltage across the membrane in which it is embedded.

Genes annotated directly (1):
- Scn5a (sodium channel, voltage-gated, type V, alpha): enables, IEA; ISO

Identifier: GO:0086061
Synonyms: voltage-gated sodium channel activity involved in bundle of His cardiac muscle cell action potential
Parent terms: is a voltage-gated sodium channel activity involved in cardiac muscle cell action potential
